response to acrylamide
Rattus norvegicus, Gene Ontology annotations

Any process that results in a change in state or activity of a cell or an organism (in terms of movement, secretion, enzyme production, gene expression, etc.) as a result of an acrylamide stimulus.

Identifier: GO:1903937
Parent terms: is a response to nitrogen compound; is a response to oxygen-containing compound
Aspect: biological process
Evidence codes: IEP expression pattern

Genes annotated directly (4):
- Nefh (neurofilament heavy chain): involved in, IEP PMID:17043767
- Nefm (neurofilament medium chain): involved in, IEP PMID:17043767
- Oprk1 (opioid receptor, kappa 1): involved in, IEP PMID:22197712
- Nefl (neurofilament light chain): involved in, IEP PMID:17043767
